PD224669
Homo sapiens, Probes & Drugs

Targets (4):
- ADORA1 (adenosine A1 receptor): covalent; biochemical pActivity 8.51
- ADORA2B (adenosine A2b receptor): biochemical pActivity 7.75
- ADORA2A (adenosine A2a receptor): biochemical pActivity 7.58
- ADORA3 (adenosine A3 receptor): biochemical pActivity 7.96
